Gene list: Abnormal Palate Development MP:0009653
Species: Mus musculus
Database: Enrichr library MGI Mammalian Phenotype Level 4 2024
Set type: genes associated with a phenotype
Resource: http://www.informatics.jax.org/

Genes (16):
Loxl3, Gsk3b, Csgalnact1, Grhl3, Bnc2, Hhat, Slc13a4, Tgfbr3, Eya1, Cdon, Tbx1, Fgfr2, Fuz, Irf6, Golgb1, Cdk13
